# Wnt signalosome (GO:1990909)

Organism: Rattus norvegicus
Source: miEAA, GO Annotations indirect mature

microRNAs (1):
- rno-miR-200a-3p
